GO0042113 b cell activation
Homo sapiens, miEAA, miRWalk GO mature

microRNAs (29):
- hsa-miR-346
- hsa-miR-10b-5p
- hsa-miR-197-3p
- hsa-miR-22-3p
- hsa-miR-26b-5p
- hsa-miR-324-5p
- hsa-miR-155-5p
- hsa-miR-34c-5p
- hsa-miR-140-5p
- hsa-miR-16-5p
- hsa-miR-15a-5p
- hsa-miR-125b-5p
- hsa-miR-744-5p
- hsa-let-7a-5p
- hsa-miR-484
- hsa-miR-34b-3p
- hsa-miR-124-3p
- hsa-miR-30c-5p
- hsa-miR-1-3p
- hsa-miR-365a-3p
- hsa-miR-34a-5p
- hsa-miR-766-3p
- hsa-miR-132-3p
- hsa-miR-30a-5p
- hsa-miR-335-5p
- hsa-miR-331-3p
- hsa-miR-29b-3p
- hsa-miR-122-5p
- hsa-miR-214-3p
